Organism: Homo sapiens
Source: HGNC gene groups

Members (4):
SLC18A1, SLC18A2, SLC18A3, SLC18B1

Gene group: Solute carrier family 18 (SLC18)
References: PMID:23506877.
Identifier: HGNC group 2170
Parent terms: subgroup of Solute carrier families (SLC)
